microRNA set: regulation of gamma-delta T cell differentiation (GO:0045586)
Species: Mus musculus
Database: miEAA, GO Annotations indirect mature

microRNAs (5):
mmu-miR-1192, mmu-miR-495-3p, mmu-miR-24-3p, mmu-miR-491-5p, mmu-miR-30e-5p
